Organism: Homo sapiens
Source: DGIdb

Targets (16):
- GABRQ (gamma-aminobutyric acid type A receptor subunit theta): positive modulator; ChEMBL
- GABRB2 (gamma-aminobutyric acid type A receptor subunit beta2): positive modulator; ChEMBL
- GABRB3 (gamma-aminobutyric acid type A receptor subunit beta3): positive modulator; ChEMBL
- GABRA5 (gamma-aminobutyric acid type A receptor subunit alpha5): positive modulator; ChEMBL
- GABRA3 (gamma-aminobutyric acid type A receptor subunit alpha3): positive modulator; ChEMBL
- GABRP (gamma-aminobutyric acid type A receptor subunit pi): positive modulator; ChEMBL
- GABRA6 (gamma-aminobutyric acid type A receptor subunit alpha6): positive modulator; ChEMBL
- GABRD (gamma-aminobutyric acid type A receptor subunit delta): positive modulator; ChEMBL
- GABRE (gamma-aminobutyric acid type A receptor subunit epsilon): positive modulator; ChEMBL
- GABRB1 (gamma-aminobutyric acid type A receptor subunit beta1): positive modulator; ChEMBL
- GABRG2 (gamma-aminobutyric acid type A receptor subunit gamma2): positive modulator; ChEMBL
- GABRA4 (gamma-aminobutyric acid type A receptor subunit alpha4): positive modulator; ChEMBL
- GABRG1 (gamma-aminobutyric acid type A receptor subunit gamma1): positive modulator; ChEMBL
- GABRA1 (gamma-aminobutyric acid type A receptor subunit alpha1): positive modulator; ChEMBL
- GABRG3 (gamma-aminobutyric acid type A receptor subunit gamma3): positive modulator; ChEMBL, TTD
- GABRA2 (gamma-aminobutyric acid type A receptor subunit alpha2): positive modulator; ChEMBL

Compound: ZURANOLONE
